S-adenosylmethionine biosynthetic process
Escherichia coli K-12, Gene Ontology annotations

The chemical reactions and pathways resulting in the formation of S-adenosylmethionine, S-(5'-adenosyl)-L-methionine, an important intermediate in one-carbon metabolism.

Identifier: GO:0006556
Synonyms: S-adenosyl methionine biosynthesis; S-adenosyl methionine biosynthetic process; S-adenosylmethionine anabolism; S-adenosylmethionine biosynthesis; S-adenosylmethionine formation; S-adenosylmethionine synthesis
Parent terms: is a sulfur compound biosynthetic process; is a S-adenosylmethionine metabolic process
Aspect: biological process
Evidence codes: IBA biological aspect of ancestor; IEA electronic annotation; IMP mutant phenotype

Genes annotated directly (1):
- metK (methionine adenosyltransferase): acts upstream of or within, IMP PMID:2115868; IMP PMID:4577753 | involved in, IEA; IBA
